# GO0033574 response to testosterone stimulus

Organism: Homo sapiens
Source: miEAA, miRWalk GO mature

microRNAs (50):
- hsa-let-7a-5p
- hsa-let-7b-5p
- hsa-let-7e-5p
- hsa-let-7f-5p
- hsa-miR-1-3p
- hsa-miR-101-3p
- hsa-miR-103a-3p
- hsa-miR-106a-5p
- hsa-miR-106b-5p
- hsa-miR-122-5p
- hsa-miR-124-3p
- hsa-miR-125b-5p
- hsa-miR-135b-5p
- hsa-miR-146a-5p
- hsa-miR-148b-3p
- hsa-miR-149-5p
- hsa-miR-155-5p
- hsa-miR-15a-5p
- hsa-miR-16-5p
- hsa-miR-17-5p
- hsa-miR-182-5p
- hsa-miR-186-5p
- hsa-miR-192-5p
- hsa-miR-196a-5p
- hsa-miR-199a-5p
- hsa-miR-19b-3p
- hsa-miR-206
- hsa-miR-20a-5p
- hsa-miR-21-5p
- hsa-miR-215-5p
- hsa-miR-26a-5p
- hsa-miR-26b-5p
- hsa-miR-296-3p
- hsa-miR-301a-3p
- hsa-miR-302b-3p
- hsa-miR-302d-3p
- hsa-miR-30a-5p
- hsa-miR-320a-3p
- hsa-miR-324-3p
- hsa-miR-335-5p
- hsa-miR-342-3p
- hsa-miR-375-3p
- hsa-miR-378a-3p
- hsa-miR-423-3p
- hsa-miR-423-5p
- hsa-miR-615-3p
- hsa-miR-877-3p
- hsa-miR-877-5p
- hsa-miR-92a-3p
- hsa-miR-98-5p
